Gene set: hsa-miR-9
Species: Homo sapiens
Database: Harmonizome dataset TargetScan Predicted Nonconserved microRNA Targets
Link: http://www.targetscan.org/cgi-bin/targetscan/vert_70/targetscan.cgi?mirg=hsa-miR-9
Set type: microRNA
Association: target gene-microRNA associations predicted using nonconserved miRNA seed sequences
Measurement: association by computational motif search

Genes (280):
PNPT1, TYW3, GCSAM, TMPRSS15, MPDZ, ITM2B, FAM221B, TPK1, MAB21L3, FAM120A2P, MFF, SLC2A1, RLIM, LRRK2, HLA-F, SPATA16, IL33, PTCHD1, SLCO2B1, CLCA2, EDAR, PLA2G2A, CXCL9, IL1RAP, ITGBL1,
NAF1, KYNU, ZNF561, RIC1, ANGPTL1, ZNF268, MYH1, MYH4, ZNF19, LANCL3, CPA4, ITGA8, COL10A1, CABP4, P2RY1, FAM124B, FNDC1, KLRK1, LRRC39, TMBIM4, MDGA2, PARPBP, KLRC4-KLRK1, MIS18A, RHAG,
PIF1, CCDC138, TFF2, POLE, GRHL1, SPACA1, FUCA1, ZSCAN2, ELK4, SLC28A1, CDIN1, ZNF557, METTL15, CRISP1, SSMEM1, IFI44, ZNF705A, ZNF705D, FBXO22, RNASE4, RIC3, MRI1, ITIH6, AKR1B1, AWAT1,
H2BW1, COMMD6, ARG2, NIN, KRABD5, PDX1, BEND7, ZCWPW2, TRIT1, HPS5, AOX1, SLC19A3, SETBP1, SEC14L2, PKIB, EGFL8, CXorf58, NEK7, TIMM23, ERICH5, MLLT3, ARL5B, CLDN7, ZNF185, LYVE1,
AP1S3, KLF5, DDHD1, ANKRD65, WFDC12, SNAI3, TOGARAM1, BORCS7, FMN1, DEFA5, ZNF875, KATNAL2, TEDC2, LINC03042, WEE2, C16orf54, GALR1, RASGRF2, TMEM260, STAT4, ZNF20, USP53, MRPL34, SELP, H2BW2,
TNNT2, ZBED2, SERINC5, MUC15, TWSG1, PCDH17, IL12A, WDR11, ARL6IP6, HMMR, SLC35F2, SLC9B1, CYREN, CTNNA1, ZNHIT6, SLC6A12, SMURF2, MKX, GGPS1, ENTPD1, MKS1, ITGA6, DCTD, GTF2A2, LYPD5,
NID1, LIN54, C21orf91, MME, COLGALT2, PSMC2, LAMC2, GNA14, LINC02860, ARID1B, TMEM26, SLC66A3, FBN1, ZNF516, TAS2R20, NSUN6, SNX20, NUB1, FDX1, GOLGA6C, PRKDC, CEP162, CYP4Z1, TTPAL, RET,
CCNE1, SLC35B4, GRWD1, IGSF11, TPMT, POLI, MID1, NOL10, NRK, VCP, KNL1, MMP13, DNAJC5B, FLG, TMPRSS11D, TMC7, SLC46A3, TCEANC2, IDH3A, RPE65, PRSS16, ADAM33, ZNF648, TADA1, MREG,
CDH26, CDKN2A, C6orf141, CCL16, ESM1, E2F6, ESRP2, JAK2, DENND3, NANP, CSF1, ERP27, SLC30A8, P4HA2, CLDN10, GIMAP6, TRDMT1, SHQ1, RPP14, DKK2, SAMD8, PTPN22, ORC4, NT5C1B, ZBTB21,
RUMY1, TLR7, TRMT13, FCRL2, SHFL, FLT4, STEAP4, GOLGA6L9, FNDC7, PLEKHH1, PTPN3, MUC21, SMIM8, SLC25A43, CTDNEP1, ALKBH8, RASGRP1, RCOR3, RAD1, KALRN, NCBP1, CAMSAP1, ALG12, FAIM, GJA3,
SEL1L3, RAB19, IQCH, BICDL1, CHST4, RUMY2, MRPL45, RARS1, SRGAP2, NEMP2, ZNF491, RUMY4, NUP133, OSTF1, H3C7, MAK16, IKBKB, LDLRAD2, C1QTNF7, ISY1, HEPHL1, LRRC1, DOCK8-AS1, ARPC1A, PTGIS,
SPAG11B, COL12A1, SOCS4, PIGH, SLCO3A1
